Organism: Homo sapiens
Source: PathWhiz, Enrichment Map gene sets

Genes (29):
- AKR1C3 (aldo-keto reductase family 1 member C3)
- ALOX12 (arachidonate 12-lipoxygenase, 12S type)
- ALOX12B (arachidonate 12-lipoxygenase, 12R type)
- ALOX15 (arachidonate 15-lipoxygenase)
- ALOX15B (arachidonate 15-lipoxygenase type B)
- ALOX5 (arachidonate 5-lipoxygenase)
- CBR1 (carbonyl reductase 1)
- CYP2B6 (cytochrome P450 family 2 subfamily B member 6)
- CYP2C8 (cytochrome P450 family 2 subfamily C member 8)
- CYP2E1 (cytochrome P450 family 2 subfamily E member 1)
- CYP2J2 (cytochrome P450 family 2 subfamily J member 2)
- CYP2U1 (cytochrome P450 family 2 subfamily U member 1)
- CYP4A11 (cytochrome P450 family 4 subfamily A member 11)
- CYP4F2 (cytochrome P450 family 4 subfamily F member 2)
- CYP4F3 (cytochrome P450 family 4 subfamily F member 3)
- CYP4F8 (cytochrome P450 family 4 subfamily F member 8)
- EPHX2 (epoxide hydrolase 2)
- GGT1 (gamma-glutamyltransferase 1)
- GPX1 (glutathione peroxidase 1)
- LTA4H (leukotriene A4 hydrolase)
- LTC4S (leukotriene C4 synthase)
- PLA2G4B (phospholipase A2 group IVB)
- PRXL2B (peroxiredoxin like 2B)
- PTGDS (prostaglandin D2 synthase)
- PTGES (prostaglandin E synthase)
- PTGIS (prostaglandin I2 synthase)
- PTGS1 (prostaglandin-endoperoxide synthase 1)
- PTGS2 (prostaglandin-endoperoxide synthase 2)
- TBXAS1 (thromboxane A synthase 1)

Pathway: Magnesium Salicylate Action Pathway
Identifier: PW000675
